Organism: Mus musculus
Source: CellMarker 2.0
Tissue: Undefined
Condition: normal

Marker genes (1):
- Sox10 (SRY (sex determining region Y)-box 10): review (PMID 34850092)

Cell type: Schwann cell, Undefined
Cell Ontology: CL:0002573
Papers: Integration of single cell data by disentangled representation learning. Nucleic acids research 2021 (PMID 34850092)
